TG(24:1(15Z)/22:1(13Z)/18:4(6Z,9Z,12Z,15Z))
Homo sapiens, Harmonizome dataset HMDB Metabolites of Enzymes

Link: http://www.hmdb.ca/metabolites/HMDB52135
Set type: metabolite
Association: protein-metabolite associations by manual literature curation
Measurement: association by literature curation

Genes (34):
APOA1 APOA4 APOA5 APOB APOC3 APOE CD36 CEL CES1 CETP CPT1A CPT1B CPT2 DGAT1 DGAT2 LIPA LIPC LIPE LIPF LIPG LPL MGLL MOGAT1 MOGAT2 MOGAT3
MTTP P4HB PLB1 PNLIP PNLIPRP1 PNLIPRP2 PNPLA3 PNPLA4 SLC27A1
